Set: protein palmitoylation
Species: Homo sapiens
Database: Harmonizome dataset GO Biological Process Annotations 2023
Description: The covalent attachment of a palmitoyl group to a protein. (Gene Ontology, GO_0018345)
Link: http://amigo.geneontology.org/amigo/term/GO_0018345
Set type: biological process
Association: gene-biological process associations from curated gene annotations
Measurement: association by literature curation

Genes (31):
GLUL, ZDHHC14, GOLGA7B, ZDHHC4, ZDHHC11B, ZDHHC11, ZDHHC6, SELENOK, ZDHHC7, ZDHHC2, ZDHHC15, ZDHHC13, ZDHHC12, PORCN, ZDHHC20, ZDHHC17, CLIP3, ZDHHC18, GOLGA7, ZDHHC3, ZDHHC19, ZDHHC1, HHAT, ZDHHC16, ZDHHC9,
ZDHHC21, ZDHHC23, ZDHHC22, ZDHHC24, ZDHHC8, ZDHHC5
